Schamberg Disease
Homo sapiens, DisGeNET, all sources

UMLS: C0036305
Class: Disease or Syndrome

Score 0.3 or more (5):
- KRT14 (keratin 14)
- MITF (melanocyte inducing transcription factor)
- MPV17 (mitochondrial inner membrane protein MPV17)
- MASP1 (MBL associated serine protease 1)
- COLEC11 (collectin subfamily member 11)

Score 0.1 to 0.3 (1):
- ASIP (agouti signaling protein)
